Relations of Homo sapiens GARIN5A in curated interaction databases, through Pathway Commons

GARIN5A interacts with PTPN11 (IntAct/BioGRID) [PMID 27229929].